MTOR INHIBITOR
Homo sapiens, Harmonizome dataset DGIdb Drug Targets 2026

Link: https://dgidb.org/results?searchType=drug&searchTerms=MTOR INHIBITOR
Set type: drug
Association: protein-drug associations by data aggregation and curation
Measurement: association by data aggregation

Genes (7):
EIF4E TSC2 TSC1 CREBBP PTEN MTOR PIK3CG
